GO term: RNA polymerase binding
Species: Rattus norvegicus
Database: Gene Ontology annotations
Description: Binding to an RNA polymerase molecule or complex.
Identifier: GO:0070063
Parent terms: is a enzyme binding
Child terms with annotated genes: RNA polymerase core enzyme binding (90)
Aspect: molecular function
Evidence codes: IBA biological aspect of ancestor; IEA electronic annotation; IPI physical interaction; ISO sequence orthology; ISS sequence or structural similarity

Genes annotated directly (6):
- Brca1 (BRCA1, DNA repair associated): enables, ISS; ISO
- Phrf1 (PHD and ring finger domains 1): enables, IPI with UniProtKB:P08775 PMID:8692929
- Scaf8 (SR-related CTD-associated factor 8): enables, IPI with UniProtKB:P08775 PMID:9528809
- Tcerg1 (transcription elongation regulator 1): enables, IEA
- Tcerg1l (transcription elongation regulator 1-like): enables, IEA; IBA
- Zfp36 (zinc finger protein 36): enables, ISS; ISO

Genes annotated directly: enables, IEA; ISO (7):
Dhx9, Ppib, Rrn3, Bin1, Gsg1, Ythdc2, Ccnt2

Genes annotated directly: enables, ISO (10):
Per2 Taf10 Pabpn1 Ccnt1 Stom Wdhd1 Pkn2 Nedd4 Anp32b Ercc6

Further genes annotated to more specific terms (88):
- Ago1 (argonaute RISC component 1)
- Ago2 (argonaute RISC catalytic component 2)
- Ahr (aryl hydrocarbon receptor)
- Ar (androgen receptor)
- Brd4 (bromodomain containing 4)
- Ccar2 (cell cycle and apoptosis regulator 2)
- Cdc73 (cell division cycle 73)
- Crebbp (CREB binding lysine acetyltransferase)
- Ctdp1 (CTD phosphatase subunit 1)
- Ctr9 (CTR9 component of Paf1/RNA polymerase II complex)
- Drap1 (Dr1 associated protein 1)
- Edf1 (endothelial differentiation-related factor 1)
- Elof1 (elongation factor 1)
- Elp2 (elongator acetyltransferase complex subunit 2)
- ENSRNOG00000068353
- Erbb2 (erb-b2 receptor tyrosine kinase 2)
- Ercc1 (ERCC excision repair 1, endonuclease non-catalytic subunit)
- Ercc4 (ERCC excision repair 4, endonuclease catalytic subunit)
- Ercc5 (ERCC excision repair 5, endonuclease)
- Esr1 (estrogen receptor 1)
- Esrrb (estrogen-related receptor beta)
- Fbl (fibrillarin rRNA 2'-O-methyltransferase)
- Foxf2 (forkhead box F2)
- Gpn1 (GPN-loop GTPase 1)
- Gtf2a1 (general transcription factor 2A subunit 1)
- Gtf2a2 (general transcription factor 2A subunit 2)
- Gtf2b (general transcription factor IIB)
- Gtf2e2 (general transcription factor IIE subunit 2)
- Gtf2f1 (general transcription factor IIF subunit 1)
- Hnrnpu (heterogeneous nuclear ribonucleoprotein U)
- Leo1 (LEO1 component of Paf1/RNA polymerase II complex)
- LOC134483117 (DNA-directed RNA polymerase II subunit GRINL1A-like)
- LOC134483124 (DNA-directed RNA polymerase II subunit GRINL1A-like)
- LOC134483125 (DNA-directed RNA polymerase II subunit GRINL1A-like)
- LOC134483147 (DNA-directed RNA polymerase II subunit GRINL1A-like)
- LOC134483148 (DNA-directed RNA polymerase II subunit GRINL1A-like)
- LOC134483149 (DNA-directed RNA polymerase II subunit GRINL1A-like)
- LOC134483161 (DNA-directed RNA polymerase II subunit GRINL1A-like)
- LOC134483171 (DNA-directed RNA polymerase II subunit GRINL1A-like)
- LOC134483182 (DNA-directed RNA polymerase II subunit GRINL1A-like)
- LOC134483184 (DNA-directed RNA polymerase II subunit GRINL1A-like)
- LOC134483213 (DNA-directed RNA polymerase II subunit GRINL1A-like)
- LOC134483217 (DNA-directed RNA polymerase II subunit GRINL1A-like)
- LOC134483230 (DNA-directed RNA polymerase II subunit GRINL1A-like)
- LOC134483254 (DNA-directed RNA polymerase II subunit GRINL1A-like)
- LOC134483256 (DNA-directed RNA polymerase II subunit GRINL1A-like)
- LOC134483257 (DNA-directed RNA polymerase II subunit GRINL1A-like)
- LOC134483481 (DNA-directed RNA polymerase II subunit GRINL1A-like)
- LOC134483489 (DNA-directed RNA polymerase II subunit GRINL1A-like)
- LOC134483490 (DNA-directed RNA polymerase II subunit GRINL1A-like)
- LOC134483577 (DNA-directed RNA polymerase II subunit GRINL1A-like)
- LOC134483586 (DNA-directed RNA polymerase II subunit GRINL1A-like)
- LOC134483598 (DNA-directed RNA polymerase II subunit GRINL1A-like)
- LOC134483601 (DNA-directed RNA polymerase II subunit GRINL1A-like)
- Maf1 (MAF1 negative regulator of RNA polymerase III)
- Ncoa3 (nuclear receptor coactivator 3)
- Nolc1 (nucleolar and coiled-body phosphoprotein 1)
- Nop58 (NOP58 ribonucleoprotein)
- Paf1 (PAF1 component of Paf1/RNA polymerase II complex)
- Pcf11 (PCF11 cleavage and polyadenylation factor subunit)
- Pcif1 (phosphorylated CTD interacting factor 1)
- Polr2m (RNA polymerase II subunit M)
- Recql5 (RecQ like helicase 5)
- Rpap2 (RNA polymerase II associated protein 2)
- Rprd1a (regulation of nuclear pre-mRNA domain containing 1A)
- Rprd1b (regulation of nuclear pre-mRNA domain containing 1B)
- Rprd2 (regulation of nuclear pre-mRNA domain containing 2)
- Rtf1 (Rtf1, Paf1/RNA polymerase II complex component, homolog (S. cerevisiae))
- Rtraf (RNA transcription, translation and transport factor)
- Ruvbl1 (RuvB-like AAA ATPase 1)
- Ruvbl2 (RuvB-like AAA ATPase 2)
- Scaf1 (SR-related CTD-associated factor 1)
- Scaf4 (SR-related CTD-associated factor 4)
- Smyd2 (SET and MYND domain containing 2)
- Smyd3 (SET and MYND domain containing 3)
- Supt4h1 (SPT4 homolog, DSIF elongation factor subunit)
- Taf1 (TATA-box binding protein associated factor 1)
- Taf7 (TATA-box binding protein associated factor 7)
- Tbp (TATA box binding protein)
- Tcf4 (transcription factor 4)
- Tp53 (tumor protein p53)
- Uri1 (URI1, prefoldin-like chaperone)
- Uvssa (UV-stimulated scaffold protein A)
- Wac (WW domain containing adaptor with coiled-coil)
- Wdr43 (WD repeat domain 43)
- Whr1 (winged helix repair factor 1)
- Zfp326 (zinc finger protein 326)
- Znhit6 (zinc finger, HIT-type containing 6)
